Set: GOCC_SPERM_MIDPIECE
Species: Homo sapiens
Database: MSigDB 2026.2.Hs, GO cellular component
Description: sperm midpiece
Exact source: GO:0097225

Members (85):
- ADGB (androglobin)
- AK2 (adenylate kinase 2)
- AKAP3 (A-kinase anchoring protein 3)
- AKAP4 (A-kinase anchoring protein 4)
- ATG16L1 (autophagy related 16 like 1)
- ATP1A4 (ATPase Na+/K+ transporting subunit alpha 4)
- CALM1 (calmodulin 1)
- CALM2 (calmodulin 2)
- CALM3 (calmodulin 3)
- CATSPER3 (cation channel sperm associated 3)
- CATSPERE (catsper channel auxiliary subunit epsilon)
- CATSPERZ (catsper channel auxiliary subunit zeta)
- CCDC172 (coiled-coil domain containing 172)
- CCDC34 (coiled-coil domain containing 34)
- CCR6 (C-C motif chemokine receptor 6)
- CD52 (CD52 molecule)
- CETN1 (centrin 1)
- CETN2 (centrin 2)
- CFAP251 (cilia and flagella associated protein 251)
- CFAP45 (cilia and flagella associated protein 45)
- CFAP52 (cilia and flagella associated protein 52)
- CFAP58 (cilia and flagella associated protein 58)
- CFAP65 (cilia and flagella associated protein 65)
- CFAP69 (cilia and flagella associated protein 69)
- CNBD2 (cyclic nucleotide binding domain containing 2)
- DEFB1 (defensin beta 1)
- DNAH17 (dynein axonemal heavy chain 17)
- DNAH7 (dynein axonemal heavy chain 7)
- DNAH8 (dynein axonemal heavy chain 8)
- DNAJB13 (DnaJ heat shock protein family (Hsp40) member B13)
- DNALI1 (dynein axonemal light intermediate chain 1)
- DNHD1 (dynein heavy chain domain 1)
- DRC4 (dynein regulatory complex subunit 4)
- ENKUR (enkurin, TRPC channel interacting protein)
- FSIP2 (fibrous sheath interacting protein 2)
- GABARAP (GABA type A receptor-associated protein)
- GARIN2 (golgi associated RAB2 interactor family member 2)
- GK2 (glycerol kinase 2)
- HSP90AA1 (heat shock protein 90 alpha family class A member 1)
- HSPD1 (heat shock protein family D (Hsp60) member 1)
- HYAL3 (hyaluronidase 3)
- IFT172 (intraflagellar transport 172)
- IFT27 (intraflagellar transport 27)
- IFT81 (intraflagellar transport 81)
- IL4I1 (interleukin 4 induced 1)
- IRGC (immunity related GTPase cinema)
- LRRC46 (leucine rich repeat containing 46)
- LYZL6 (lysozyme like 6)
- MROH2B (maestro heat like repeat family member 2B)
- MYCBPAP (MYCBP associated protein)
- NHERF1 (NHERF family PDZ scaffold protein 1)
- NME8 (NME/NM23 family member 8)
- ODAD1 (outer dynein arm docking complex subunit 1)
- ODF2 (outer dense fiber of sperm tails 2)
- PACRG (parkin coregulated)
- PCDH11Y (protocadherin 11 Y-linked)
- PMFBP1 (polyamine modulated factor 1 binding protein 1)
- PPP3R2 (protein phosphatase 3 regulatory subunit B, beta)
- PRKACA (protein kinase cAMP-activated catalytic subunit alpha)
- PTCHD3 (patched domain containing 3 (gene/pseudogene))
- RAP1A (RAP1A, member of RAS oncogene family)
- RHO (rhodopsin)
- SAXO1 (stabilizer of axonemal microtubules 1)
- SLC26A3 (solute carrier family 26 member 3)
- SLC26A6 (solute carrier family 26 member 6)
- SPAG6 (sperm associated antigen 6)
- SPATA19 (spermatogenesis associated 19)
- SPATA33 (spermatogenesis associated 33)
- SPATA7 (spermatogenesis associated 7)
- SPEF2 (sperm flagellar and cilia associated 2)
- SPMIP6 (sperm microtubule inner protein 6)
- SQSTM1 (sequestosome 1)
- TACR1 (tachykinin receptor 1)
- TACR2 (tachykinin receptor 2)
- TACR3 (tachykinin receptor 3)
- TBC1D21 (TBC1 domain family member 21)
- TCP11 (t-complex 11)
- TEKT2 (tektin 2)
- TEKT3 (tektin 3)
- TLE6 (TLE family member 6, subcortical maternal complex member)
- TOMM20 (translocase of outer mitochondrial membrane 20)
- UNC119B (unc-119 lipid binding chaperone B)
- VDAC2 (voltage dependent anion channel 2)
- VPS13A (vacuolar protein sorting 13 homolog A)
- WDR19 (WD repeat domain 19)
